Category: Cytoskeleton: microtubule: other
Species: Caenorhabditis elegans
Database: WormCat

Genes (4):
- spas-1 (Spastin homolog)
- F56C9.10 (BCAS3 WD40 domain-containing protein)
- F33H2.6 (Regulator of microtubule dynamics protein 1)
- noca-1 (Non-centrosomal microtubule array protein 1)
